# White Spotting MP:0002938

Organism: Mus musculus
Source: Enrichr library MGI Mammalian Phenotype Level 4 2024
Set type: genes associated with a phenotype
Resource: http://www.informatics.jax.org/

Genes (17):
- Adamts20 (ADAM metallopeptidase with thrombospondin type 1 motif 20)
- B3glct (beta-3-glucosyltransferase)
- Ednrb (endothelin receptor type B)
- Eif3c (eukaryotic translation initiation factor 3, subunit C)
- Ercc2 (excision repair cross-complementing rodent repair deficiency, complementation group 2)
- Ets1 (Ets proto-oncogene 1, transcription factor)
- Gpc3 (glypican 3)
- Kit (Kit proto-oncogene receptor tyrosine kinase)
- Kitl (kit ligand)
- Lmx1a (LIM homeobox transcription factor 1 alpha)
- Mcoln3 (mucolipin 3)
- Mitf (melanogenesis associated transcription factor)
- Myo10 (myosin X)
- Pax3 (paired box 3)
- Pax6 (paired box 6)
- Rpl24 (ribosomal protein L24)
- Snrnp40 (small nuclear ribonucleoprotein 40 (U5))
